microRNA set: EEFSEC
Species: Homo sapiens
Database: miEAA, NPInter mature

microRNAs (1):
hsa-miR-193b-3p
